Organism: Danio rerio
Source: Gene Ontology annotations
Aspect: biological process
Evidence codes: IBA biological aspect of ancestor; IEA electronic annotation; IMP mutant phenotype

Genes annotated directly (8):
- churc1 (churchill domain containing 1): acts upstream of or within, IMP PMID:20034103
- il17rd (interleukin 17 receptor D): acts upstream of or within, IMP PMID:11802165
- inppl1a (inositol polyphosphate phosphatase like 1a): acts upstream of or within, IMP PMID:20616095
- spry4 (sprouty homolog 4 (Drosophila)): acts upstream of or within, IMP PMID:11520667 | involved in, IBA
- sulf2a (sulfatase 2a): involved in, IBA; IEA
- sulf2b (sulfatase 2b): involved in, IEA
- supt5h (SPT5 homolog, DSIF elongation factor subunit): acts upstream of or within, IMP PMID:27520065
- zeb2a (zinc finger E-box binding homeobox 2a): acts upstream of or within, IMP PMID:20034103

GO term: negative regulation of fibroblast growth factor receptor signaling pathway
Any process that stops, prevents, or reduces the frequency, rate or extent of fibroblast growth factor receptor signaling pathway activity.
Identifier: GO:0040037
Synonyms: down regulation of fibroblast growth factor receptor signaling pathway; down-regulation of fibroblast growth factor receptor signaling pathway; downregulation of fibroblast growth factor receptor signaling pathway; negative regulation of FGF receptor signaling pathway; negative regulation of FGF receptor signalling pathway; negative regulation of FGFR signaling pathway
Parent terms: is a negative regulation of signal transduction; is a regulation of fibroblast growth factor receptor signaling pathway; is a negative regulation of cellular response to growth factor stimulus
Regulates: negatively regulates fibroblast growth factor receptor signaling pathway
